Gene list: mir221222
Species: Homo sapiens
Database: Harmonizome dataset GeneRIF Biological Term Annotations
Set type: biological term
Association: gene-biological term associations from literature-supported statements describing functions of genes
Measurement: association by literature curation

Genes (24):
- ADIPOQ (adiponectin, C1Q and collagen domain containing)
- AKT1 (AKT serine/threonine kinase 1)
- BBC3 (BCL2 binding component 3)
- CDKN1B (cyclin dependent kinase inhibitor 1B)
- ESR1 (estrogen receptor 1)
- FOS (Fos proto-oncogene, AP-1 transcription factor subunit)
- HOXB7 (homeobox B7)
- MGMT (O-6-methylguanine-DNA methyltransferase)
- MIR122 (microRNA 122)
- MIR17 (microRNA 17)
- MIR181A2 (microRNA 181a-2)
- MIR221 (microRNA 221)
- MIR222 (microRNA 222)
- MIR23B (microRNA 23b)
- MIR27B (microRNA 27b)
- MIR323A (microRNA 323a)
- PBX2 (PBX homeobox 2)
- PTEN (phosphatase and tensin homolog)
- STAT1 (signal transducer and activator of transcription 1)
- STAT2 (signal transducer and activator of transcription 2)
- TIMP3 (TIMP metallopeptidase inhibitor 3)
- TNFSF10 (TNF superfamily member 10)
- TP53 (tumor protein p53)
- TRPS1 (transcriptional repressor GATA binding 1)
